# nematode pharynx morphogenesis

Organism: Caenorhabditis elegans
Source: Gene Ontology annotations
Aspect: biological process
Evidence codes: IMP mutant phenotype

The process in which the anatomical structures of the nematode pharynx are generated and organized.

Genes annotated directly (2):
- ztf-2 (Zinc finger protein ztf-2): involved in, IMP PMID:16777607
- ast-1 (Transcription factor ast-1): involved in, IMP PMID:16584723

Identifier: GO:0110040
Parent terms: is a animal organ morphogenesis
